Organism: Rattus norvegicus
Source: Gene Ontology annotations
Aspect: biological process
Evidence codes: IEA electronic annotation; ISO sequence orthology

Genes annotated directly (3):
- Cox10: acts upstream of or within, ISO | involved in, IEA
- Cyba: involved in, IEA; ISO
- Cox15: involved in, IEA; ISO

Further genes annotated to more specific terms (44):
Cox18 Uqcc1 Cox16 Cox11 Cox20 Bcs1l Coa7 mt-Co3 Lyrm7 Taco1 Uqcc6 Cox6b2 Cox19 Uqcc2 Tmem223 Surf1 Pnkd Cox14 Pet100 LOC120093241 Slc25a46 Coa4 Cox17 Cmc1 Uqcc4
Fastkd3 Uqcrfs1 Uqcc5 Sco2 Timm21 ENSRNOG00000062467 Stmp1 Slc25a33 Coa8 Coa6 Ociad2 Pet117 Cep89 Sco1 Coa3 Ttc19 ENSRNOG00000070717 Uqcc3 Smim20

GO term: cytochrome complex assembly
The aggregation, arrangement and bonding together of a cytochrome complex. A cytochrome complex is a protein complex in which at least one of the proteins is a cytochrome, i.e. a heme-containing protein involved in catalysis of redox reactions.
Identifier: GO:0017004
Parent terms: is a protein-containing complex assembly
Child terms with annotated genes: respiratory chain complex IV assembly (34); respiratory chain complex III assembly (15)
